microRNA set: PRPF4
Species: Homo sapiens
Database: miEAA, NPInter mature

microRNAs (37):
hsa-miR-372-3p, hsa-miR-520e-3p, hsa-miR-519d-3p, hsa-miR-520c-3p, hsa-miR-93-3p, hsa-miR-33a-3p, hsa-miR-302c-3p, hsa-miR-33b-3p, hsa-miR-106a-3p, hsa-miR-586, hsa-miR-520d-3p, hsa-miR-520b-3p, hsa-miR-576-3p, hsa-miR-3153, hsa-miR-302e, hsa-miR-20a-3p, hsa-miR-423-3p, hsa-miR-30c-2-3p, hsa-miR-17-3p, hsa-miR-1322, hsa-miR-455-3p, hsa-miR-302a-3p, hsa-miR-604, hsa-miR-106b-3p, hsa-miR-20b-3p,
hsa-miR-30c-1-3p, hsa-miR-1264, hsa-miR-181c-3p, hsa-miR-647, hsa-miR-548t-5p, hsa-miR-373-3p, hsa-miR-767-3p, hsa-miR-302b-3p, hsa-miR-302d-3p, hsa-miR-568, hsa-miR-526b-3p, hsa-miR-520a-3p
